sno(s)RNA-containing ribonucleoprotein complex
Arabidopsis thaliana, Gene Ontology annotations

A ribonucleoprotein complex that contains an RNA molecule of the snoRNA family and associated proteins. Many are involved in a step of processing of rRNA molecules: cleavage, 2'-O-methylation, or pseudouridylation, but other RNA types can be targets as well. The majority fall into one of two classes, box C/D type or box H/ACA type, which are conserved across eukaryotes and archaea. Other members include the telomerase RNA and the ribonuclease MRP RNA.

Identifier: GO:0005732
Parent terms: is a ribonucleoprotein complex
Child terms with annotated genes: ribonuclease MRP complex (3); box H/ACA RNP complex (5); box C/D RNP complex (9)
Aspect: cellular component
Evidence codes: IBA biological aspect of ancestor; IEA electronic annotation; ISS sequence or structural similarity; TAS traceable author statement

Genes annotated directly (6):
- IMP4 (Ribosomal RNA processing Brix domain protein): part of, TAS PMID:14505352
- AT5G66540 (U3 small nucleolar ribonucleoprotein): part of, IEA
- LSM6A (Small nuclear ribonucleoprotein family protein): part of, IBA
- LSM6B (Small nuclear ribonucleoprotein family protein): part of, IBA
- AT5G08180 (Ribosomal protein L7Ae/L30e/S12e/Gadd45 family protein): part of, ISS
- NAF1 (nuclear assembly factor 1): part of, IEA; IBA

Further genes annotated to more specific terms (16):
NAP57, AT3G05060, AT5G52490, POP4, FIB1, AT5G20160, AT5G18180, AT3G03920, POP1, EMB1687, AT3G12860, AT5G27120, FIB2, NOP10, NOP56, AT5G27140
